Organism: Bos taurus
Source: Gene Ontology annotations
Aspect: biological process
Evidence codes: IEA electronic annotation; ISS sequence or structural similarity

Genes annotated directly (2):
- RIOK3 (RIO kinase 3): involved in, ISS
- RNF10 (ring finger protein 10): involved in, IEA; ISS

GO term: nonfunctional rRNA decay
An rRNA catabolic process that results in the targeted detection and degradation of aberrant rRNAs contained within translationally defective ribosomes, thereby acting as a quality-control system.
Identifier: GO:0070651
Parent terms: is a rRNA catabolic process
